# Congenital dyserythropoietic anemia

Organism: Homo sapiens
Source: Human Protein Atlas

Genes (9):
- KIF23 (kinesin family member 23)
- SEC23B (SEC23 homolog B, COPII component)
- RACGAP1 (Rac GTPase activating protein 1)
- LPIN2 (lipin 2)
- CDIN1 (CDAN1 interacting nuclease 1)
- VPS4A (vacuolar protein sorting 4 homolog A)
- CDAN1 (codanin 1)
- KLF1 (KLF transcription factor 1)
- HBB (hemoglobin subunit beta)
